Ptbp1 (polypyrimidine tract binding protein 1)
Mus musculus, TransmiR v3, ChIP-seq

Level 1: binding at a predicted promoter (2):
- mmu-mir-101c
- mmu-mir-6236
